8505C THYROID TenPx40
Homo sapiens, Enrichr library CCLE Proteomics 2020

Set type: proteins with high abundance in a cell line or tissue by mass spectrometry
Resource: https://portals.broadinstitute.org/ccle

Genes (560):
AAK1 AASDHPPT ABCE1 ABCF3 ABL1 ACAP2 ACAP3 ACO1 ACOT7 ADARB1 AHNAK AHR AK1 AK5 AKT1 AKT2 ALAD ALKBH3 AMOT AMOTL1 AMZ2 ANKRD50 ANTXR1 ANXA1 ANXA2
ANXA5 AP1S2 AP3B1 AP3D1 AP3M1 AP3M2 AP3S1 APC2 APPL1 ARAF ARAP3 ARFGAP2 ARHGAP1 ARHGAP18 ARHGAP24 ARHGAP29 ARHGEF10 ARHGEF12 ASAP1 ASAP2 ASCC3 ATG7 BCAR1 BCAR3 BCR
BICD2 BIN3 BIRC2 BST1 BZW1 C11orf68 C14orf119 CADM3 CAMSAP1 CAP1 CAPN1 CAPN2 CAPNS1 CAPZB CARNMT1 CARS1 CASP1 CASP4 CAVIN2 CBR1 CBR3 CC2D1B CCBE1 CCDC102B CCDC22
CCDC93 CD59 CDC23 CDC27 CDC42EP2 CDC42EP4 CDH11 CDK17 CEP15 CFL2 CHCHD1 CHST2 CIAO3 CLIC4 CLTC CNN3 CNOT9 COA5 COL13A1 COL6A1 COL6A5 COLEC12 COMMD10 COMMD2 COMMD4
COMMD5 COMMD8 COMMD9 COPS2 COPS7A CPEB2 CRBN CRIP2 CRK CRYBG3 CRYZL1 CSRP1 CTIF CTSG CTSV CTTNBP2 CTTNBP2NL CUL4B CYLD DCAF10 DCTN1 DCTN3 DDX19A DDX28 DES
DGKA DGKH DGKZ DHX29 DKK3 DMXL2 DNMBP DPCD DPH6 DPP9 DPYD DRG2 DSTN DSTYK DTD1 DUSP3 DYNC1H1 DYNC1I2 DYNC1LI1 DYNC1LI2 DYNLRB1 ECPAS EDARADD EEF1A1P5 EEF1E1
EFHD2 EFL1 EHD1 EHD2 EIF2B2 EIF2B3 EIF2B4 EIF2S1 EIF2S2 EIF2S3 EIF4A1 EIF4A2 EIF4G1 EIF4G2 EIF4G3 EIF5 ELMO2 ELP1 ELP4 EPB41L3 EPG5 ERAP2 ETF1 EXOC8 EXT2
FAM120A FAM120C FAM167A FAT4 FBXL20 FBXO3 FER FERMT2 FHIP2A FHL1 FKBP15 FKBP1A FLII FMN1 FN3KRP FOCAD FSCN1 FTSJ1 GAMT GAPVD1 GATD1 GBE1 GLMN GNA11 GNAQ
GNPDA2 GPCPD1 GPRASP2 GPSM1 GPSM2 GSDMD GSK3B GSTO1 GTF2H4 GYS1 HARS1 HDAC6 HEMK2 HERC4 HLA-DQB2 HUWE1 HYCC1 ICAM5 IDNK IFT52 IFT74 IGFBP7 IKBKB IL17RC ILK
INPP5E IPO11 IQGAP1 IQSEC1 ITGA5 ITSN1 JMJD7 JMY KATNA1 KATNIP KCTD12 KCTD14 KCTD21 KCTD8 KDM5D KIF1B KPNA1 LAGE3 LANCL1 LARP1 LAYN LDHA LIMD1 LOX LRSAM1
LZTFL1 MACF1 MAGED1 MAGED2 MAML2 MAP1S MAP3K1 MAP3K7 MAP4K5 MAPK3 MAPK6 MAPK7 MAPKAPK2 MAT2A MCTS1 MEGF6 MELK METTL1 METTL6 MICU1 MID1 MKNK1 MKRN2 MMP1 MRPS17
MSN MT2A MTCL2 MTHFD1 MTMR12 MVB12A MYH15 MYH7B MYO18B MYO9A MYO9B MZT2A NAA80 NAE1 NALCN NANP NANS NCKAP1 NDOR1 NEDD4 NEFH NEK6 NEK7 NEMP2 NIBAN1
NIBAN2 NMT2 NR3C1 NRBP2 NRGN NRSN2 NSFL1C NT5E NTM NTS NXN ODF2L OGA OLA1 OSBPL1A OSBPL7 OTUD4 PAAF1 PACS1 PAFAH1B1 PAFAH1B2 PALM2AKAP2 PARVA PATL1 PDCD1LG2
PDCD6IP PDLIM4 PDLIM5 PDXK PEAR1 PEPD PFDN1 PGM3 PHKG2 PHLDB2 PIK3C3 PIK3R4 PITPNA PITPNM2 PJA2 PKLR PKM PLAT PLCB1 PLCB3 PLIN3 PLOD2 PLS3 PNP POGLUT3
PPP1R21 PPP2R5D PPP4R1 PRAF2 PRMT1 PRMT5 PROS1 PSAT1 PSMA1 PSMA4 PSMA7 PSMA8 PSMB1 PSMB5 PSMB7 PSMC5 PSMD12 PSMD13 PSMD3 PSMD8 PSMF1 PSMG1 PTCD2 PTK2 PTPA
PTPN12 PTPN23 PUM1 PURG PXDN PXN PYGB RABGAP1 RAD50 RAP1GAP2 RAPH1 RASA1 RASA2 RASAL2 RBMS1 RBMS2 RBMS3 RDH10 RDX RELA REXO2 RGL2 RIC8A RICTOR RIN1
RIPK2 RNF216 RNF25 RNF31 RNH1 RPL10 RPL9 RPS10 RPS10P5 RPS16 RPS2 RPS20 RPS29 RPS3 RPS4X RTL8A RXRG SAMD4A SAMD4B SBDS SCAPER SCRN2 SCYL1 SDSL SEPTIN2
SEPTIN7 SEPTIN8 SEPTIN9 SH2D4A SH3BP2 SH3GL1 SH3GL2 SH3PXD2A SH3PXD2B SHB SLC36A4 SMAD2 SMAD3 SMAD9 SMAP1 SMG1 SMPD3 SMURF2 SNX1 SNX14 SNX2 SNX24 SNX33 SNX5 SNX6
SPAG9 SPRED1 SRP54 SRP68 SRP72 SRR SSH1 STARD13 STC2 STK36 STMN3 SULF1 SURF2 SVEP1 SYNJ1 SYNJ2 TAOK2 TARS1 TAX1BP3 TBC1D13 TBC1D2 TBC1D2B TBC1D5 TBC1D9B TBCEL
TCEAL3 TCEAL4 TCP1 TDRD7 TFG TFPI TGFB1I1 TGFBR2 TGFBRAP1 THADA TJP2 TK2 TLE4 TLR9 TMEM43 TMOD3 TNC TNFAIP3 TNS2 TOM1L2 TOMM34 TOR1B TOX2 TP53RK TPD52L2
TPRKB TRAF6 TRAPPC8 TRIM21 TRIM25 TRIM3 TRIM46 TRIM58 TRIP10 TRIP13 TRIP4 TRO TRPM7 TSC1 TSC2 TSC22D1 TSG101 TTC28 TTC5 TTI1 TUBA1C TUBB6 TWF2 TXLNA UBA3
UBA5 UBE2E3 UBE2V1 UBR2 UBR4 UBXN6 ULBP3 ULK1 UNC45A UPP1 USP19 USP25 USP8 VIPAS39 VPS26B VPS33A VPS35 VPS37B VPS37C VWA5A WASHC4 WASHC5 WDR13 WDR44 WDR45
WDR6 WDTC1 WIPI2 WWC3 XPOT XRN1 YAP1 YIF1A ZFP3 ZNF566
